abnormal retina vasculature morphology
Mus musculus, Mouse Genome Informatics, Mammalian Phenotype annotations of single-gene genotypes

any anomaly of the structure or arrangement of blood vessels supplying the retina

Identifier: MP:0002792
Synonyms: abnormal retinal vasculature morphology
Parent terms: is a abnormal retina morphology; is a abnormal eye vasculature morphology
Child terms with annotated genes: retina neovascularization (42); abnormal retina blood vessel morphology (232); abnormal retina blood vessel pattern (11); retina microaneurysm (3)

Genes whose perturbation gives this phenotype (260):
- 4930444P10Rik: 4930444P10Rik<em1(IMPC)Tcp>/4930444P10Rik<+>
- Aadacl4: Aadacl4<em1(IMPC)Ccpcz>/Aadacl4<em1(IMPC)Ccpcz>
- Abitram: Abitram<tm1b(EUCOMM)Wtsi>/Abitram<tm1b(EUCOMM)Wtsi>
- Adgrf1: Adgrf1<em1(IMPC)Ccpcz>/Adgrf1<em1(IMPC)Ccpcz>
- Adsl: Adsl<tm1b(KOMP)Wtsi>/Adsl<+>
- Alas1: Alas1<em1(IMPC)Mbp>/Alas1<+>
- Aldh1l1: Aldh1l1<tm1b(KOMP)Wtsi>/Aldh1l1<tm1b(KOMP)Wtsi>
- Amt: Amt<em1(IMPC)Tcp>/Amt<+>
- Angpt2: Angpt2<tm1Gdy>/Angpt2<tm1Gdy> PMID:12361603
- Ankle2: Ankle2<em1(IMPC)Bay>/Ankle2<+>
- Aoc1: Aoc1<tm1b(EUCOMM)Hmgu>/Aoc1<tm1b(EUCOMM)Hmgu>
- Arf3: Arf3<tm1b(EUCOMM)Hmgu>/Arf3<tm1b(EUCOMM)Hmgu>
- Arhgap18: Arhgap18<tm1a(KOMP)Wtsi>/Arhgap18<tm1a(KOMP)Wtsi> PMID:25425145
- Arhgef15: Arhgef15<tm1(KOMP)Vlcg>/Arhgef15<tm1(KOMP)Vlcg> PMID:22535667; Arhgef15<tm1Nmoc>/Arhgef15<tm1Nmoc> PMID:23029280
- Atoh7: Atoh7<tm1Gla>/Atoh7<tm1Gla> PMID:11493566; Atoh7<tm1.1(Ascl1)Nlbr>/Atoh7<tm1.1(Ascl1)Nlbr> PMID:23481413
- Atp10a: Atp10a<em1(IMPC)Tcp>/Atp10a<em1(IMPC)Tcp>
- Atp5mc2: Atp5mc2<tm2b(EUCOMM)Hmgu>/Atp5mc2<+>
- Atp6v1h: Atp6v1h<em1(IMPC)Bay>/Atp6v1h<+>
- Atp8b1: Atp8b1<em1(IMPC)Tcp>/Atp8b1<em1(IMPC)Tcp>
- Atxn7l3: Atxn7l3<tm1.1(KOMP)Wtsi>/Atxn7l3<+>
- Bbs4: Bbs4<Gt1Nk>/Bbs4<Gt1Nk> PMID:16794820
- Bcl2 (B cell leukemia/lymphoma 2): Bcl2<tm1Sjk>/Bcl2<tm1Sjk> PMID:15708569
- Bcorl1: Bcorl1<em1(IMPC)Tcp>/Bcorl1<em1(IMPC)Tcp>
- Bltp1: Bltp1<tm1b(EUCOMM)Hmgu>/Bltp1<+>
- C2cd5: C2cd5<em1(IMPC)Tcp>/C2cd5<em1(IMPC)Tcp>
- Ca14: Car14<tm1b(EUCOMM)Hmgu>/Car14<tm1b(EUCOMM)Hmgu>
- Calhm4: Calhm4<em1(IMPC)Tcp>/Calhm4<em1(IMPC)Tcp>
- Cant1: Cant1<tm1b(EUCOMM)Hmgu>/Cant1<+>
- Cbs: Cbs<tm1Unc>/Cbs<+> PMID:25016930
- Ccbe1 (collagen and calcium binding EGF domains 1): Ccbe1<em1(IMPC)Mbp>/Ccbe1<+>
- Ccdc88a: Ccdc88a<tm1Mat>/Ccdc88a<tm1Mat> PMID:18264090
- Cd320: Cd320<Gt(OST110882)Lex>/Cd320<Gt(OST110882)Lex>
- Cdk5rap3: Cdk5rap3<tm1b(EUCOMM)Hmgu>/Cdk5rap3<+>
- Cdnf: Cdnf<em1(IMPC)Hmgu>/Cdnf<em1(IMPC)Hmgu>
- Cep43: Cep43<tm1b(EUCOMM)Hmgu>/Cep43<+>
- Cfh (complement component factor h): Cfh<tm1.1Song>/Cfh<tm1.1Song> PMID:28057640
- Chic1: Chic1<em1(IMPC)Tcp>/Chic1<em1(IMPC)Tcp>
- Clic4: Clic4<tm1Jce>/Clic4<tm1Jce> PMID:19197003
- Cmpk1: Cmpk1<tm1b(EUCOMM)Wtsi>/Cmpk1<+>
- Cnga1: Cnga1<m1Mhda>/Cnga1<m1Mhda> PMID:36115851
- Col18a1: Col18a1<tm1Hms>/Col18a1<tm1Hms> PMID:11927538; Col18a1<tm1Hms>/Col18a1<tm1Hms> PMID:12766032; Col18a1<tm1.1(KOMP)Vlcg>/Col18a1<tm1.1(KOMP)Vlcg>
- Col28a1: Col28a1<em1(IMPC)Tcp>/Col28a1<em1(IMPC)Tcp>
- Col4a1 (collagen, type IV, alpha 1): Col4a1<deltaex40>/Col4a1<+> PMID:21625620
- Copb2 (COPI coat complex subunit beta 2): Copb2<em1(IMPC)Bay>/Copb2<+>
- Crb1: Crb1<rd8>/Crb1<rd8> PMID:30372741
- Csk: Csk<tm2b(EUCOMM)Hmgu>/Csk<+>
- Csnk1g2: Csnk1g2<tm1b(EUCOMM)Wtsi>/Csnk1g2<tm1b(EUCOMM)Wtsi>
- Cstdc3: Cstdc3<em1(IMPC)Tcp>/Cstdc3<em1(IMPC)Tcp>
- Cstf3: Cstf3<tm2b(EUCOMM)Hmgu>/Cstf3<+>
- Cth (cystathionine gamma lyase): Cth<tm1b(EUCOMM)Hmgu>/Cth<tm1b(EUCOMM)Hmgu>
- Cyp4f14: Cyp4f14<tm1b(EUCOMM)Hmgu>/Cyp4f14<tm1b(EUCOMM)Hmgu>
- Cyp7a1 (cytochrome P450, family 7, subfamily a, polypeptide 1): Cyp7a1<tm1b(EUCOMM)Wtsi>/Cyp7a1<tm1b(EUCOMM)Wtsi>
- Cyria: Cyria<em1(IMPC)Hmgu>/Cyria<em1(IMPC)Hmgu>
- Dbnl: Dbnl<tm1b(KOMP)Wtsi>/Dbnl<tm1b(KOMP)Wtsi>
- Dcbld2: Dcbld2<tm1.1Mhms>/Dcbld2<tm1.1Mhms> PMID:24177422
- Ddit4: Ddit4<tm1Fein>/Ddit4<tm1Fein> PMID:15452091
- Dhx40: Dhx40<tm1b(KOMP)Wtsi>/Dhx40<tm1b(KOMP)Wtsi>
- Dnai7: Dnai7<em1(IMPC)Tcp>/Dnai7<em1(IMPC)Tcp>
- Dnajb11: Dnajb11<tm1b(EUCOMM)Wtsi>/Dnajb11<+>
- Dnd1: Dnd1<em1(IMPC)Bay>/Dnd1<em1(IMPC)Bay>
- Dusp8: Dusp8<em1(IMPC)Mbp>/Dusp8<em1(IMPC)Mbp>
- Egfl7: Egfl7<Gt(OST80956)Lex>/Egfl7<Gt(OST80956)Lex> PMID:17626061; Egfl7<tm1Wye>/Egfl7<tm1Wye> PMID:17626061
- Eif4g1: Eif4g1<em1(IMPC)Hmgu>/Eif4g1<+>
- Elapor1: Elapor1<tm1b(EUCOMM)Hmgu>/Elapor1<+>
- Elk3: Elk3<tm1.2Ics>/Elk3<tm1.2Ics> PMID:25203538; Elk3<tm1.2Ics>/Elk3<+> PMID:25203538
- Elovl5: Elovl5<em1(IMPC)Tcp>/Elovl5<em1(IMPC)Tcp>
- Elp4: Elp4<em1(IMPC)Tcp>/Elp4<+>
- Eogt: Eogt<tm1.2Okaj>/Eogt<tm1.2Okaj> PMID:28395734
- Ephx2 (epoxide hydrolase 2, cytoplasmic): Ephx2<tm1Gonz>/Ephx2<tm1Gonz> PMID:24446488
- Esm1: Esm1<tm1.1Rha>/Esm1<tm1.1Rha> PMID:25057127
- Etfb: Etfb<em1(IMPC)Hmgu>/Etfb<+>
- Fads6: Fads6<tm1b(EUCOMM)Wtsi>/Fads6<tm1b(EUCOMM)Wtsi>
- Fah: Fah<em1(IMPC)Mbp>/Fah<+>
- Fam135a: Fam135a<em1(IMPC)Tcp>/Fam135a<em1(IMPC)Tcp>
- Fam161a: Fam161a<tm1b(KOMP)Wtsi>/Fam161a<tm1b(KOMP)Wtsi>
- Fam162a: Fam162a<tm1b(EUCOMM)Hmgu>/Fam162a<tm1b(EUCOMM)Hmgu>
- Fbp2: Fbp2<tm2b(EUCOMM)Hmgu>/Fbp2<+>
- Fgd5: Fgd5<em1(IMPC)Mbp>/Fgd5<+>
- Fgf9: Fgf9<tm1b(KOMP)Wtsi>/Fgf9<+>
- Fkrp (fukutin related protein): Fkrp<tvrm53>/Fkrp<tvrm53> PMID:28859131
- Fmc1: Fmc1<tm1b(EUCOMM)Wtsi>/Fmc1<+>
- Fndc3a: Fndc3a<em1(IMPC)Tcp>/Fndc3a<em1(IMPC)Tcp>
- Foxn2: Foxn2<em1(IMPC)Tcp>/Foxn2<em1(IMPC)Tcp>
- Foxn4 (forkhead box N4): Foxn4<em1(IMPC)Ccpcz>/Foxn4<+>
- Ftsj1: Ftsj1<tm1b(EUCOMM)Wtsi>/Ftsj1<tm1b(EUCOMM)Wtsi>
- Fzd4 (frizzled class receptor 4): Fzd4<tm1Nat>/Fzd4<tm1Nat> PMID:15035989; Fzd4<tm1Nat>/Fzd4<tm1Nat> PMID:19837032
- Gabpb2: Gabpb2<em1(IMPC)Tcp>/Gabpb2<em1(IMPC)Tcp>
- Galk2: Galk2<tm1b(EUCOMM)Hmgu>/Galk2<tm1b(EUCOMM)Hmgu>
- Gdf2: Gdf2<tm1Sjl>/Gdf2<tm1Sjl> PMID:22566602; Gdf2<tm1Lex>/Gdf2<tm1Lex> PMID:23812757; Gdf2<tm1Lex>/Gdf2<+> PMID:23812757
- Gdi2: Gdi2<tm1b(EUCOMM)Hmgu>/Gdi2<+>
- Gfpt2: Gfpt2<tm1b(EUCOMM)Wtsi>/Gfpt2<tm1b(EUCOMM)Wtsi>
- Gimap7 (GTPase, IMAP family member 7): Gimap7<em1(IMPC)Tcp>/Gimap7<em1(IMPC)Tcp>
- Gmps: Gmps<em1(IMPC)Tcp>/Gmps<+>
- Gnat2: Gnat2<cpfl3>/Gnat2<cpfl3> PMID:17065522
- Gnb1l: Gnb1l<em1(IMPC)Tcp>/Gnb1l<+>
- Gng12: Gng12<em1(IMPC)Tcp>/Gng12<em1(IMPC)Tcp>
- Gpaa1: Gpaa1<em1(IMPC)Bay>/Gpaa1<+>
- Gsr: Gsr<Gt(OST124402)Lex>/Gsr<Gt(OST124402)Lex>
- Gtpbp2: Gtpbp2<tm1b(KOMP)Mbp>/Gtpbp2<tm1b(KOMP)Mbp>
- Hcar1: Hcar1<tm1Lex>/Hcar1<tm1Lex> PMID:31220454
- Hnf4a: Hnf4a<tm1b(EUCOMM)Hmgu>/Hnf4a<+>
- Hpdl (4-hydroxyphenylpyruvate dioxygenase-like): Hpdl<em1(IMPC)Mbp>/Hpdl<+>
- Hps6: Hps6<em1(IMPC)Tcp>/Hps6<em1(IMPC)Tcp>
- Icam1: Icam1<tm1Bay>/Icam1<tm1Bay> PMID:15231732
- Idua: Idua<em1(IMPC)Hmgu>/Idua<em1(IMPC)Hmgu>
- Ifi27l2a: Ifi27l2a<tm1.1(KOMP)Vlcg>/Ifi27l2a<tm1.1(KOMP)Vlcg>
- Ift81: Ift81<tm1b(EUCOMM)Wtsi>/Ift81<+>
- Igfbp3: Igfbp3<tm1Jep>/Igfbp3<tm1Jep> PMID:31526985
- Il18: Il18<tm1Aki>/Il18<tm1Aki> PMID:15122309
- Inhbb: Inhbb<tm1b(EUCOMM)Hmgu>/Inhbb<tm1b(EUCOMM)Hmgu>
- Ins2: Ins2<Akita>/Ins2<+> PMID:15914643
- Iqcm: Iqcm<em1(IMPC)Tcp>/Iqcm<+>
- Ism1: Ism1<em1(IMPC)Ccpcz>/Ism1<em1(IMPC)Ccpcz>
- Itgb2 (integrin beta 2): Itgb2<tm1Bay>/Itgb2<tm1Bay> PMID:15231732
- Jcad: Jcad<em1(IMPC)Bay>/Jcad<em1(IMPC)Bay>
- Jmjd6: Jmjd6<tm1b(EUCOMM)Wtsi>/Jmjd6<+>
- Kansl1l: Kansl1l<tm1b(EUCOMM)Wtsi>/Kansl1l<tm1b(EUCOMM)Wtsi>
- Katnal1: Katnal1<em1(IMPC)Tcp>/Katnal1<+>
- Kcng1: Kcng1<em1(IMPC)Tcp>/Kcng1<em1(IMPC)Tcp>
- Kirrel1: Kirrel1<em1(IMPC)Mbp>/Kirrel1<+>
- Klk5: Klk5<tm2b(KOMP)Wtsi>/Klk5<tm2b(KOMP)Wtsi>
- Lactb: Lactb<tm1.1(KOMP)Mbp>/Lactb<tm1.1(KOMP)Mbp>
- Lama1: Lama1<nmf223>/Lama1<nmf223> PMID:20048158; Lama1<nmf223>/Lama1<tm1.1Olf> PMID:20048158; Lama1<tm2b(EUCOMM)Hmgu>/Lama1<+>
- Large1: Large1<vls>/Large1<vls> PMID:16111892
- Large2: Large2<em1(IMPC)Bay>/Large2<em1(IMPC)Bay>
- Lef1 (lymphoid enhancer binding factor 1): Lef1<tm1Rug>/Lef1<tm1Rug> PMID:19154719
- Lep: Lep<ob>/Lep<ob> PMID:15331557
- Lfng: Lfng<tm1Grid>/Lfng<tm1Grid> PMID:19524514
- Lif: Lif<tm1Stw>/Lif<tm1Stw> PMID:18521186
- Lpar6: Lpar6<tm1Dgen>/Lpar6<tm1Dgen> PMID:30804442
- Lpcat1: Lpcat1<rd11>/Lpcat1<rd11> PMID:20713727; Lpcat1<tm1b(EUCOMM)Hmgu>/Lpcat1<tm1b(EUCOMM)Hmgu>
- Lpp: Lpp<tm1b(KOMP)Wtsi>/Lpp<tm1b(KOMP)Wtsi>
- Lrfn5: Lrfn5<em1(IMPC)Tcp>/Lrfn5<em1(IMPC)Tcp>
- Lrp5: Lrp5<tm1Kry>/Lrp5<tm1Kry> PMID:18263894; Lrp5<r18>/Lrp5<r18> PMID:18263894; Lrp5<Gt(OST164883)Lex>/Lrp5<Gt(OST164883)Lex> PMID:19837033; 2 more
- Lrrc38: Lrrc38<em1(IMPC)Tcp>/Lrrc38<em1(IMPC)Tcp>
- Ly6l: Ly6l<em1(IMPC)Tcp>/Ly6l<+>
- Mapt: Mapt<tm1b(EUCOMM)Hmgu>/Mapt<tm1b(EUCOMM)Hmgu>
- Mertk: Mertk<tm1Gkm>/Mertk<tm1Gkm> PMID:12556419
- Mettl5 (methyltransferase 5, N6-adenosine): Mettl5<em1(IMPC)Hmgu>/Mettl5<em1(IMPC)Hmgu>
- Mfsd8: Mfsd8<tm1b(EUCOMM)Hmgu>/Mfsd8<tm1b(EUCOMM)Hmgu>
- Mipol1: Mipol1<tm1b(EUCOMM)Hmgu>/Mipol1<tm1b(EUCOMM)Hmgu>
- Mirc55: Mirc55<tm1.1Eno>/Mirc55<tm1.1Eno> PMID:18694565
- Mov10: Mov10<em1(IMPC)Tcp>/Mov10<em1(IMPC)Tcp>
- Mpdz (multiple PDZ domain crumbs cell polarity complex component): Mpdz<em1(IMPC)J>/Mpdz<em1(IMPC)J>
- Mtg2: Mtg2<em1(IMPC)Bay>/Mtg2<+>
- Myo10: Myo10<tm1d(KOMP)Wtsi>/Myo10<tm1d(KOMP)Wtsi> PMID:29229982
- Nbas: Nbas<tm1b(EUCOMM)Hmgu>/Nbas<+>
- Ncald: Ncald<tm1.1(KOMP)Vlcg>/Ncald<tm1.1(KOMP)Vlcg>
- Ndp: Ndp<tm1Wbrg>/Y PMID:12040033; Ndp<tm2Nat>/Ndp<+> PMID:19837032; Ndp<tm1Lex>/Ndp<tm1Lex> PMID:19837033; 1 more
- Nifk: Nifk<em1(IMPC)Mbp>/Nifk<+>
- Nmnat1: Nmnat1<tvrm113>/Nmnat1<tvrm113> PMID:27207593; Nmnat1<imh>/Nmnat1<imh> PMID:27207593
- Nosip: Nosip<em1(IMPC)Tcp>/Nosip<+>
- Nostrin: Nostrin<tm1.1Oess>/Nostrin<tm1.1Oess> PMID:22751148
- Notch1 (notch 1): Notch1<tm1Con>/Notch1<+> PMID:28395734
- Notch4: Notch4<tm1Grid>/Notch4<tm1Grid> PMID:24667410; Notch4<tm1Grid>/Notch4<+> PMID:24667410; Notch4<tm1(KOMP)Vlcg>/Notch4<tm1(KOMP)Vlcg> PMID:24667410; 1 more
- Nr2e1 (nuclear receptor subfamily 2, group E, member 1): Nr2e1<frc>/Nr2e1<frc> PMID:11997145; Nr2e1<frc>/Nr2e1<frc> PMID:22290436
- Nrarp: Nrarp<tm1Vlcg>/Nrarp<tm1Vlcg> PMID:19154719; Nrarp<tm1Vlcg>/Nrarp<+> PMID:19154719
- Nrp1: Nrp1<tm1.1Izac>/Nrp1<tm1.1Izac> PMID:24401374
- Ntn4: Ntn4<tm1Wjbr>/Ntn4<tm1Wjbr> PMID:22281059
- Nub1: Nub1<tm1b(EUCOMM)Hmgu>/Nub1<tm1b(EUCOMM)Hmgu>
- Nup93: Nup93<em1(IMPC)Mbp>/Nup93<+>
- Ostf1: Ostf1<tm1b(EUCOMM)Hmgu>/Ostf1<tm1b(EUCOMM)Hmgu>
- Paox: Paox<tm1.1(KOMP)Wtsi>/Paox<tm1.1(KOMP)Wtsi>
- Pax2: Pax2<1Neu>/Pax2<+> PMID:8943028
- Pcsk1 (proprotein convertase subtilisin/kexin type 1): Pcsk1<tm1b(EUCOMM)Wtsi>/Pcsk1<+>
- Pde6b: Pde6b<rd1-2J>/Pde6b<rd1-2J> PMID:17267005; Pde6b<rd10>/Pde6b<rd10> PMID:17267005
- Pdgfb: Pdgfb<tm3.1Cbet>/Pdgfb<tm3.1Cbet> PMID:12897053
- Pdgfrb: Pdgfrb<tm9Sor>/Pdgfrb<tm9Sor> PMID:14624252; Pdgfrb<tm1Sor>/Pdgfrb<tm5Sor> PMID:11239463; Pdgfrb<tm1Sor>/Pdgfrb<tm8Sor> PMID:14624252; 2 more
- Pdhx: Pdhx<tm1b(EUCOMM)Hmgu>/Pdhx<+>
- Per2: Per2<tm1Drw>/Per2<tm1Drw> PMID:23193187
- Pgf: Pgf<em1(IMPC)Ccpcz>/Pgf<em1(IMPC)Ccpcz>
- Phlpp1: Phlpp1<em1(IMPC)Bay>/Phlpp1<em1(IMPC)Bay>
- Pigq: Pigq<tm2b(EUCOMM)Wtsi>/Pigq<+>
- Pik3ca: Pik3ca<tm1Bvan>/Pik3ca<+> PMID:18449193
- Pkig: Pkig<tm1b(EUCOMM)Hmgu>/Pkig<tm1b(EUCOMM)Hmgu>
- Plac8: Plac8<tm1b(EUCOMM)Hmgu>/Plac8<tm1b(EUCOMM)Hmgu>
- Pparg: Pparg<tm1Tka>/Pparg<+> PMID:17003451
- Ppfia2: Ppfia2<tm1b(EUCOMM)Hmgu>/Ppfia2<tm1b(EUCOMM)Hmgu>
- Prkab1: Prkab1<tm1b(KOMP)Wtsi>/Prkab1<+>
- Prom1: Prom1<tm1Pec>/Prom1<tm1Pec> PMID:19228982
- Prph2: Prph2<Nmf193>/Prph2<+> PMID:18763016; Prph2<tm4.1Itl>/Prph2<tm4.1Itl> PMID:31914632
- Prss3b: Prss3b<tm1b(KOMP)Wtsi>/Prss3b<tm1b(KOMP)Wtsi>
- Ptp4a1: Ptp4a1<em2(IMPC)Tcp>/Ptp4a1<em2(IMPC)Tcp>
- Rabgap1: Rabgap1<tm1b(EUCOMM)Hmgu>/Rabgap1<tm1b(EUCOMM)Hmgu>
- Rasa1: Rasa1<tm1b(EUCOMM)Hmgu>/Rasa1<+>
- Rbpj: Rbpj<tm1.1Hon>/Rbpj<+> PMID:28395734
- Rcn1 (reticulocalbin 1): Rcn1<tm1b(EUCOMM)Hmgu>/Rcn1<tm1b(EUCOMM)Hmgu>
- rd21: rd21/rd21
- Reep3: Reep3<em1(IMPC)Tcp>/Reep3<em1(IMPC)Tcp>
- Rgsc1056: Rgsc1056/Rgsc1056<+>
- Rgsc1755: Rgsc1755/Rgsc1755<+>
- Rgsc992: Rgsc992/Rgsc992<+>
- Rho: Rho<R3>/Rho<+> PMID:19741247; Rho<R3>/Rho<R3> PMID:19741247
- Rhob: Rhob<tm1Gcp>/Rhob<tm1Gcp> PMID:14597666
- Rhoj: Rhoj<tm1a(KOMP)Wtsi>/Rhoj<tm1a(KOMP)Wtsi> PMID:22535667
- Rnps1: Rnps1<em1(IMPC)Hmgu>/Rnps1<+>
- Ror2: Ror2<em1(IMPC)Mbp>/Ror2<+>
- Rp1: Rp1<tvrm64>/Rp1<tvrm64> PMID:21052544
- Rpgr (retinitis pigmentosa GTPase regulator): Rpgr<Rd9>/Rpgr<Rd9> PMID:22563472; Rpgr<Rd9>/Y PMID:22563472
- Rras2: Rras2<Gt(OST47398)Lex>/Rras2<Gt(OST47398)Lex>
- Rvm (retinal vascular mass): Rvm/Rvm<+> PMID:11929848
- Sash1: Sash1<em1(IMPC)Bay>/Sash1<+>
- Scg5: Scg5<em1(IMPC)Mbp>/Scg5<em1(IMPC)Mbp>
- Sdc2 (syndecan 2): Sdc2<tm1d(KOMP)Wtsi>/Sdc2<tm1d(KOMP)Wtsi> PMID:30952866
- Sema3e: Sema3e<tm1Ddg>/Sema3e<tm1Ddg> PMID:21505259
- Septin2 (septin 2): Septin2<em1(IMPC)Tcp>/Septin2<+>
- Serpinf1: Serpinf1<tm1Craw>/Serpinf1<tm1Craw> PMID:12740569; Serpinf1<tm1Sjwi>/Serpinf1<tm1Sjwi> PMID:18602915
- Skic8: Skic8<em1(IMPC)Tcp>/Skic8<+>
- Slc22a7: Slc22a7<em1(IMPC)Tcp>/Slc22a7<em1(IMPC)Tcp>
- Slc25a1: Slc25a1<tm1b(EUCOMM)Wtsi>/Slc25a1<+>
- Slc25a24: Slc25a24<tm1b(KOMP)Wtsi>/Slc25a24<tm1b(KOMP)Wtsi>
- Slc27a3: Slc27a3<em1(IMPC)Tcp>/Slc27a3<em1(IMPC)Tcp>
- Slc44a3: Slc44a3<tm1b(EUCOMM)Wtsi>/Slc44a3<tm1b(EUCOMM)Wtsi>
- Slc4a3: Slc4a3<tm1Ges>/Slc4a3<tm1Ges> PMID:17786210
- Slc4a7: Slc4a7<tm1Krtz>/Slc4a7<tm1Krtz> PMID:12808454
- Slx4 (SLX4 structure-specific endonuclease subunit): Slx4<tm1a(EUCOMM)Wtsi>/Slx4<tm1a(EUCOMM)Wtsi> PMID:21240276
- Smoc1: Smoc1<tm1b(EUCOMM)Wtsi>/Smoc1<tm1b(EUCOMM)Wtsi>
- Sox2: Sox2<em1(IMPC)Mbp>/Sox2<+>
- Sox4: Sox4<em1(IMPC)Mbp>/Sox4<+>
- Sppl2b: Sppl2b<em1(IMPC)Tcp>/Sppl2b<em1(IMPC)Tcp>
- Spryd3: Spryd3<tm1b(EUCOMM)Hmgu>/Spryd3<tm1b(EUCOMM)Hmgu>
- Sptan1: Sptan1<em1(IMPC)Mbp>/Sptan1<+>
- Stx5a: Stx5a<tm1b(EUCOMM)Hmgu>/Stx5a<+>
- Taok1: Taok1<em1(IMPC)Tcp>/Taok1<+>
- Tbx3: Tbx3<em1(IMPC)Mbp>/Tbx3<+>
- Tcirg1 (T cell, immune regulator 1, ATPase, H+ transporting, lysosomal V0 protein A3): Tcirg1<em1(IMPC)Ccpcz>/Tcirg1<+>
- Tgds: Tgds<em1(IMPC)Mbp>/Tgds<+>
- Thbs4: Thbs4<tm1Dgen>/Thbs4<tm1Dgen> PMID:26139464; Thbs4<tm1Olsa>/Thbs4<tm1Olsa> PMID:26139464
- Thnsl2: Thnsl2<em1(IMPC)Tcp>/Thnsl2<em1(IMPC)Tcp>
- Thop1: Thop1<em1(IMPC)Mbp>/Thop1<em1(IMPC)Mbp>
- Thtpa: Thtpa<em1(IMPC)Tcp>/Thtpa<em1(IMPC)Tcp>
- Tmeff2: Tmeff2<em1(IMPC)Hmgu>/Tmeff2<+>
- Tmem201: Tmem201<em2Smoc>/Tmem201<em2Smoc> PMID:35311970
- tmgc23: tmgc23/tmgc23
- Tonsl: Tonsl<em1(IMPC)Bay>/Tonsl<+>
- Tph2: Tph2<em1(IMPC)Mbp>/Tph2<+>
- Trappc8: Trappc8<em1(IMPC)Tcp>/Trappc8<+>
- Trex1: Trex1<em1(IMPC)Ccpcz>/Trex1<+>
- Trmt1: Trmt1<tm1b(EUCOMM)Hmgu>/Trmt1<+>
- Trp53: Trp53<tm1Tyj>/Trp53<tm1Tyj> PMID:10393064
- Tsc1: Tsc1<em1(IMPC)Ccpcz>/Tsc1<+>
- Tspan12: Tspan12<tm1Wye>/Tspan12<tm1Wye> PMID:19837033; Tspan12<tm1Wye>/Tspan12<+> PMID:19837033
- Tspyl5: Tspyl5<em1(IMPC)Tcp>/Tspyl5<em1(IMPC)Tcp>
- Tub: Tub<tub>/Tub<tub> PMID:7479945
- Tulp1: Tulp1<tm1Pjn>/Tulp1<tm1Pjn> PMID:10607826
- Ube3b: Ube3b<em1(IMPC)Bay>/Ube3b<+>
- Ubr7: Ubr7<em1(IMPC)Tcp>/Ubr7<em1(IMPC)Tcp>
- Uchl3: Uchl3<tm1Tilg>/Uchl3<tm1Tilg> PMID:16816367
- Ugt2b38: Ugt2b38<em1(IMPC)Tcp>/Ugt2b38<+>; Ugt2b38<em1(IMPC)Tcp>/Ugt2b38<em1(IMPC)Tcp>
- Unc80: Unc80<em1(IMPC)Tcp>/Unc80<+>
- Vegfa: Vegfa<tm1Pec>/Vegfa<tm1Pec> PMID:10229225; Vegfa<tm4Pec>/Vegfa<tm4Pec> PMID:11827992
- Vldlr: Vldlr<m1Btlr>/Vldlr<m1Btlr> PMID:21757581; Vldlr<m1Btlr>/Vldlr<tm1Her> PMID:21757581; Vldlr<rnv4>/Vldlr<rnv4>
- Vstm2l: Vstm2l<em1(IMPC)Tcp>/Vstm2l<em1(IMPC)Tcp>
- Vstm4: Vstm4<em1Gypk>/Vstm4<em1Gypk> PMID:31698979
- Vwa8: Vwa8<tm1b(EUCOMM)Wtsi>/Vwa8<tm1b(EUCOMM)Wtsi>
- Wnt3a: Wnt3a<em1(IMPC)Ccpcz>/Wnt3a<+>
- Wsb2: Wsb2<tm1b(EUCOMM)Hmgu>/Wsb2<tm1b(EUCOMM)Hmgu>
- Zbtb24: Zbtb24<tm1b(EUCOMM)Hmgu>/Zbtb24<+>
- Zdhhc5: Zdhhc5<tm1e.1(EUCOMM)Hmgu>/Zdhhc5<tm1e.1(EUCOMM)Hmgu>
- Zfc3h1: Zfc3h1<em1(IMPC)Mbp>/Zfc3h1<+>

Further genes annotated to more specific terms (137):
- Anpep (alanyl aminopeptidase, membrane)
- Xrcc5 (X-ray repair complementing 5)
- Asb2 (ankyrin repeat and SOCS box-containing 2)
- Mmp9 (matrix metallopeptidase 9)
- Nos1ap (nitric oxide synthase 1 (neuronal) adaptor protein)
- Nsmce1 (NSE1 homolog, SMC5-SMC6 complex component)
- Fkbp1b (FK506 binding protein 1b)
- Tmcc2 (transmembrane and coiled-coil domains 2)
- H2ax (H2A.X variant histone)
- Prickle3 (prickle planar cell polarity protein 3)
- Slc25a10 (solute carrier family 25 (mitochondrial carrier, dicarboxylate transporter), member 10)
- Mirc40
- Zfp871 (zinc finger protein 871)
- Lpgat1 (lysophosphatidylglycerol acyltransferase 1)
- Lrrc51 (leucine rich repeat containing 51)
- Cd82 (CD82 antigen)
- Ttc17 (tetratricopeptide repeat domain 17)
- Notch3 (notch 3)
- Strn4 (striatin, calmodulin binding protein 4)
- Cacna2d4 (calcium channel, voltage-dependent, alpha 2/delta subunit 4)
- Nos3 (nitric oxide synthase 3, endothelial cell)
- Dhx16 (DEAH-box helicase 16)
- Timp3 (tissue inhibitor of metalloproteinase 3)
- Spmip2 (sperm microtubule inner protein 2)
- rnv9
- Syde1 (synapse defective 1, Rho GTPase, homolog 1 (C. elegans))
- Bmper (BMP-binding endothelial regulator)
- Milr1 (mast cell immunoglobulin like receptor 1)
- Shisal1 (shisa like 1)
- Ier5l (immediate early response 5-like)
- rd22
- Cdh13 (cadherin 13)
- Tax1bp3 (Tax1 (human T cell leukemia virus type I) binding protein 3)
- Tgfa (transforming growth factor alpha)
- Ptgs2 (prostaglandin-endoperoxide synthase 2)
- Ifit1bl2 (interferon induced protein with tetratricopeptide repeats 1B like 2)
- Dll4 (delta like canonical Notch ligand 4)
- Pdhb (pyruvate dehydrogenase (lipoamide) beta)
- rnv7
- Rpain (RPA interacting protein)
- Med27 (mediator complex subunit 27)
- Jtb (jumping translocation breakpoint)
- Brd4 (bromodomain containing 4)
- Angptl4 (angiopoietin-like 4)
- Rock2 (Rho-associated coiled-coil containing protein kinase 2)
- Gjc3 (gap junction protein, gamma 3)
- Ints15 (integrator complex subunit 15)
- Rnf38 (ring finger protein 38)
- Zfp827 (zinc finger protein 827)
- Fbxw17 (F-box and WD-40 domain protein 17)
- Uroc1 (urocanase domain containing 1)
- Aff2 (AF4/FMR2 family, member 2)
- Emc8 (ER membrane protein complex subunit 8)
- Tat (tyrosine aminotransferase)
- Nudt13 (nudix hydrolase 13)
- Dis3 (DIS3 homolog, exosome endoribonuclease and 3'-5' exoribonuclease)
- Sdc4 (syndecan 4)
- Apoe (apolipoprotein E)
- Crx (cone-rod homeobox)
- Abcg8 (ATP binding cassette subfamily G member 8)
- Id3 (inhibitor of DNA binding 3)
- Atp13a3 (ATPase type 13A3)
- F3 (coagulation factor III, tissue factor)
- Mmp7 (matrix metallopeptidase 7)
- Actrt3 (actin related protein T3)
- Ccnt2 (cyclin T2)
- Cd163 (CD163 antigen)
- Cdc42ep1 (CDC42 effector protein 1)
- Rnf10 (ring finger protein 10)
- Pomgnt1 (protein O-linked mannose beta 1,2-N-acetylglucosaminyltransferase)
- Trim31 (tripartite motif-containing 31)
- Prkcq (protein kinase C, theta)
- Rxylt1 (ribitol xylosyltransferase 1)
- rnv8
- Gt(ROSA)26Sor (gene trap ROSA 26, Philippe Soriano)
- Bccip (BRCA2 and CDKN1A interacting protein)
- Zfp280c (zinc finger protein 280C)
- Ube2a (ubiquitin-conjugating enzyme E2A)
- Map3k1 (mitogen-activated protein kinase kinase kinase 1)
- Gdf6 (growth differentiation factor 6)
- Sgip1 (SH3-domain GRB2-like (endophilin) interacting protein 1)
- Itgb3 (integrin beta 3)
- Shox2 (SHOX homeobox 2)
- Ubash3a (ubiquitin associated and SH3 domain containing, A)
- Syne2 (spectrin repeat containing, nuclear envelope 2)
- Msmb (beta-microseminoprotein)
- Gxylt2 (glucoside xylosyltransferase 2)
- Optc (opticin)
- Nphp4 (nephronophthisis 4 (juvenile) homolog (human))
- Epc2 (enhancer of polycomb homolog 2)
- Ift172 (intraflagellar transport 172)
- Fancd2 (Fanconi anemia, complementation group D2)
- Frmd4a (FERM domain containing 4A)
- Cyb561 (cytochrome b-561)
- Prkd3 (protein kinase D3)
- Limk2 (LIM domain kinase 2)
- Mmp2 (matrix metallopeptidase 2)
- Ggps1 (geranylgeranyl diphosphate synthase 1)
- S1pr3 (sphingosine-1-phosphate receptor 3)
- Gpr25 (G protein-coupled receptor 25)
- Adam15 (ADAM metallopeptidase domain 15)
- Nos2 (nitric oxide synthase 2, inducible)
- Peak1 (pseudopodium-enriched atypical kinase 1)
- Cep250 (centrosomal protein 250)
- Nxn (nucleoredoxin)
- Anks1 (ankyrin repeat and SAM domain containing 1)
- Rom1 (rod outer segment membrane protein 1)
- Bloc1s5 (biogenesis of lysosomal organelles complex-1, subunit 5, muted)
- rnv6
- Klhl20 (kelch-like 20)
- Ndufa8 (NADH:ubiquinone oxidoreductase subunit A8)
- Zfp459 (zinc finger protein 459)
- Pcdhb9 (protocadherin beta 9)
- Marveld3 (MARVEL (membrane-associating) domain containing 3)
- Atp9a (ATPase, class II, type 9A)
- Cisd2 (CDGSH iron sulfur domain 2)
- Rpl24 (ribosomal protein L24)
- Ipo8 (importin 8)
- Cr1l (complement C3b/C4b receptor 1 like)
- Dst (dystonin)
- Pard3b (par-3 family cell polarity regulator beta)
- Stoml1 (stomatin-like 1)
- Foxk2 (forkhead box K2)
- Trim3 (tripartite motif-containing 3)
- Bmp4 (bone morphogenetic protein 4)
- Mrm2 (mitochondrial rRNA methyltransferase 2)
- Adora2b (adenosine A2b receptor)
- Tspan8 (tetraspanin 8)
- Lipt1 (lipoyltransferase 1)
- Slc44a1 (solute carrier family 44, member 1)
- Bcap29 (B cell receptor associated protein 29)
- Adam9 (ADAM metallopeptidase domain 9)
- Slc4a5 (solute carrier family 4, sodium bicarbonate cotransporter, member 5)
- Trim68 (tripartite motif-containing 68)
- Rimoc1 (RAB7A interacting MON1-CCZ1 complex subunit 1)
- Mmrn2 (multimerin 2)
- Aif1 (allograft inflammatory factor 1)
